Organism: Homo sapiens
Source: Probes & Drugs

Targets (14):
- ADRA1A (adrenoceptor alpha 1A): biochemical pActivity 6.89
- ADRA1B (adrenoceptor alpha 1B): biochemical pActivity 6.37
- ADRA2A (adrenoceptor alpha 2A): biochemical pActivity 5.72
- ADRA2C (adrenoceptor alpha 2C): biochemical pActivity 5.84
- DRD1 (dopamine receptor D1): biochemical pActivity 5.4
- DRD2 (dopamine receptor D2): biochemical pActivity 5.35
- DRD3 (dopamine receptor D3): biochemical pActivity 5.17
- DRD4 (dopamine receptor D4): biochemical pActivity 6.27
- HRH1 (histamine receptor H1): biochemical pActivity 7.18
- HTR2A (5-hydroxytryptamine receptor 2A): biochemical pActivity 9.41
- HTR2B (5-hydroxytryptamine receptor 2B): biochemical pActivity 6.28
- HTR2C (5-hydroxytryptamine receptor 2C): biochemical pActivity 7.52
- HTR6 (5-hydroxytryptamine receptor 6): biochemical pActivity 5.3
- SIGMAR1 (sigma receptor chaperone 1): biochemical pActivity 7.06

Compound: MDL 100151
